negative regulation of cytoplasmic transport (GO:1903650)
Caenorhabditis elegans, WormEnrichr library GO Biological Process AutoRIF

Set type: genes linked to the term through PubMed papers that mention both

Genes (31):
- arf-6 (ADP-ribosylation factor 6)
- ccr-4 (poly(A)-specific ribonuclease)
- cdc-6 (Cell division control protein)
- cdt-1 (CDT1 Geminin-binding domain-containing protein)
- cha-1 (Choline O-acetyltransferase)
- cki-1 (Cyclin-dependent kinase inhibitor 1)
- cul-4 (Cullin-4)
- daf-16 (Forkhead box protein O)
- dyn-1 (Dynamin)
- hsf-1 (Heat shock transcription factor hsf-1)
- let-23 (Receptor tyrosine-protein kinase let-23;receptor protein-tyrosine kinase)
- let-711 (CCR4-NOT transcription complex subunit let-711)
- lig-4 (DNA ligase IV)
- lin-12 (lin-12/Notch intracellular domain)
- lst-4 (PX domain-containing protein;Sorting nexin lst-4)
- pmk-1 (Mitogen-activated protein kinase pmk-1)
- rab-10 (Ras-related protein Rab-10)
- rab-3 (Ras-related protein Rab-3)
- rab-5 (small monomeric GTPase)
- rme-1 (Dynamin-type G domain-containing protein)
- sdpn-1 (SH3 domain-containing protein)
- sel-2 (Putative neurobeachin homolog)
- sel-9 (Suppressor/enhancer of lin-12 protein 9)
- unc-11 (Phosphatidylinositol-binding clathrin assembly protein unc-11)
- unc-18 (Acetylcholine regulator unc-18)
- unc-37 (Transcription factor unc-37)
- unc-4 (Homeobox protein unc-4)
- unc-87 (Protein unc-87)
- vps-34 (Phosphatidylinositol 3-kinase catalytic subunit type 3)
- ykt-6 (synaptobrevin family protein)
- zyg-9 (Zygote defective protein 9)
